Organism: Homo sapiens
Source: Harmonizome dataset GO Molecular Function Annotations 2025
Set type: molecular function
Association: gene-molecular function associations from curated gene annotations
Measurement: association by literature curation

Genes (9):
- BAX (BCL2 associated X, apoptosis regulator)
- BCL2 (BCL2 apoptosis regulator)
- BCL2L1 (BCL2 like 1)
- CRADD (CARD and death domain containing adaptor protein)
- IRGM (immunity related GTPase M)
- MCL1 (MCL1 apoptosis regulator, BCL2 family member)
- RACK1 (receptor for activated C kinase 1)
- RIPK1 (receptor interacting serine/threonine kinase 1)
- TRADD (TNFRSF1A associated via death domain)

Gene set: death domain binding
Interacting selectively and non-covalently with a death domain of a protein. The death domain (DD) is a homotypic protein interaction module composed of a bundle of six alpha-helices. DD bind each other forming oligomers. Some DD-containing proteins are involved in the regulation of apoptosis and inflammation through their activation of caspases and NF-kappaB. (Gene Ontology, GO_0070513)
Link: http://amigo.geneontology.org/amigo/term/GO:0070513
